corticosterone methyloxidase deficiency 1
Mus musculus, Alliance of Genome Resources disease annotations

An adrenal gland disease that is characterized by excessive amounts of sodium released in the urine, along with insufficient release of potassium in the urine, usually beginning in the first few weeks of life.

Identifier: DOID:0080626
Synonyms: 18-alpha hydroxylase deficiency; 18-hydroxylase deficiency; 18-oxidase deficiency; Aldosterone deficiency 1; Aldosterone deficiency due to defect in 18-hydroxylase; ALDOSTERONE DEFICIENCY DUE TO DEFECT IN STEROID 18-HYDROXYLASE
Parent terms: is a autosomal recessive disease; is a Hypoaldosteronism
Evidence codes: IEA electronic annotation

Associated genes (2):
- Cyp11b1 (cytochrome P450, family 11, subfamily b, polypeptide 1): implicated via orthology, IEA based on CYP11B2 (Hsa)
- Cyp11b2 (cytochrome P450, family 11, subfamily b, polypeptide 2): implicated via orthology, IEA based on CYP11B2 (Hsa)
